Pathway: titanium dioxide nanoparticle response pathway
Species: Homo sapiens
Database: Rat Genome Database Pathway Ontology annotations
Description: A pathway triggered by exposure to titanium dioxide nanoparticle (nano-TiO2). Nano-TiO2 has a broad range of applications but studies indicate that under conditions of long and high dose exposure, it can exert cytotoxic and genotoxic effects. Nano-TiO2 has been shown to induce inflammation, oxidative stress and MAP kinase activity.
Identifier: PW:0001437
Synonyms: nano-TiO2 response pathway
Parent terms: is a nanomaterial response pathway
Evidence codes: IDA direct assay; IEP expression pattern; IMP mutant phenotype

Genes annotated directly (6):
- TLR4 (toll like receptor 4): IMP PMID:23803652
- CASP8 (caspase 8): IDA PMID:22419868
- BAX (BCL2 associated X, apoptosis regulator): IEP PMID:22419868; IEP PMID:22614867
- TP53 (tumor protein p53): IEP PMID:22614867
- CASP3 (caspase 3): IDA PMID:22419868; IDA PMID:22614867
- FAS (Fas cell surface death receptor): IEP PMID:22419868
